Periodic hyperkalemic paralysis
Homo sapiens, Human Phenotype Ontology gene annotations

Episodes of muscle weakness associated with elevated levels of potassium in the blood.

Identifier: HP:0007215
Synonyms: Hyperkalemic periodic paralysis
Parent terms: is a Periodic paralysis

Genes with this phenotype in their diseases (3):
- KCNJ2 (potassium inwardly rectifying channel subfamily J member 2): Andersen-Tawil syndrome (ORPHA:37553, occasional)
- KCNJ5 (potassium inwardly rectifying channel subfamily J member 5): Andersen-Tawil syndrome (ORPHA:37553, occasional)
- SCN4A (sodium voltage-gated channel alpha subunit 4): Hyperkalemic periodic paralysis (ORPHA:682, very frequent); hyperkalemic periodic paralysis (OMIM:170500)
